Organism: Dictyostelium discoideum
Source: Gene Ontology annotations
Aspect: molecular function
Evidence codes: IBA biological aspect of ancestor; IEA electronic annotation

Genes annotated directly (1):
- pdhC: enables, IEA; IBA

GO term: dihydrolipoyllysine-residue acetyltransferase activity
Catalysis of the reaction: N(6)-[(R)-dihydrolipoyl]-L-lysyl-[protein] + acetyl-CoA = N(6)-[(R)-S(8)-acetyldihydrolipoyl]-L-lysyl-[protein] + CoA.
Identifier: GO:0004742
Synonyms: dihydrolipoamide S-acetyltransferase activity
Parent terms: is a S-acetyltransferase activity; is a catalytic activity, acting on a protein
